asphyxiating thoracic dystrophy 4
Rattus norvegicus, Alliance of Genome Resources disease annotations

An asphyxiating thoracic dystrophy has material basis in compound heterozygous mutation in the TTC21B gene on chromosome 2q24.

Identifier: DOID:0110088
Synonyms: ATD4; short-rib thoracic dysplasia 4 with or without polydactyly; SHORT-RIB THORACIC DYSPLASIA 4 WITH POLYDACTYLY; SRTD4
Parent terms: is a asphyxiating thoracic dystrophy; is a autosomal recessive disease; is a respiratory failure
Evidence codes: IEA electronic annotation

Associated genes (1):
- Ttc21b (tetratricopeptide repeat domain 21B): implicated via orthology, IEA based on TTC21B (Hsa)
